Organism: Macaca mulatta
Source: Gene Ontology annotations
Aspect: molecular function
Evidence codes: IEA electronic annotation

Genes annotated directly: enables, IEA (7):
SIRT1, SIRT2, SIRT3, SIRT4, SIRT5, SIRT6, SIRT7

GO term: NAD-dependent protein lysine deacetylase activity
Catalysis of the reaction: N(6)-acetyl-L-lysyl-[protein] + NAD+ + H2O = L-lysyl-[protein] + 2''-O-acetyl-ADP-D-ribose + nicotinamide. This reaction transfers an acetyl group from a protein to NAD, producing nicotinamide.
Identifier: GO:0034979
Synonyms: NAD(+)-dependent protein deacetylase
Parent terms: is a NAD-dependent protein lysine deacylase activity
Child terms with annotated genes: histone deacetylase activity, NAD-dependent (6); NAD-dependent protein lysine delactylase activity (2)
